# Folliculitis

Organism: Homo sapiens
Source: Enrichr library DisGeNET
Set type: genes associated with a disease
Resource: https://www.disgenet.org

Genes (12):
- PPARG (peroxisome proliferator activated receptor gamma)
- CCL26 (C-C motif chemokine ligand 26)
- HLA-DRB1 (major histocompatibility complex, class II, DR beta 1)
- PTGDS (prostaglandin D2 synthase)
- IL5 (interleukin 5)
- MBTPS2 (membrane bound transcription factor peptidase, site 2)
- PGD (phosphogluconate dehydrogenase)
- IFNG (interferon gamma)
- SAT1 (spermidine/spermine N1-acetyltransferase 1)
- HPGDS (hematopoietic prostaglandin D synthase)
- KRT17 (keratin 17)
- IL10 (interleukin 10)
